microRNA set: cytoplasm (GO:0005737)
Species: Mus musculus
Database: miEAA, GO Annotations indirect mature

microRNAs (795):
mmu-let-7a-5p, mmu-let-7b-5p, mmu-let-7c-5p, mmu-let-7d-5p, mmu-let-7e-5p, mmu-let-7f-5p, mmu-let-7g-5p, mmu-let-7i-5p, mmu-miR-101a-3p, mmu-miR-101b-3p, mmu-miR-101c, mmu-miR-103-3p, mmu-miR-105, mmu-miR-106a-5p, mmu-miR-106b-5p, mmu-miR-107-3p, mmu-miR-10a-5p, mmu-miR-10b-5p, mmu-miR-1187, mmu-miR-1188-5p, mmu-miR-1190, mmu-miR-1191a, mmu-miR-1191b-3p, mmu-miR-1192, mmu-miR-1193-3p,
mmu-miR-1193-5p, mmu-miR-1194, mmu-miR-1195, mmu-miR-1197-3p, mmu-miR-1198-3p, mmu-miR-1198-5p, mmu-miR-1199-5p, mmu-miR-122-5p, mmu-miR-1224-5p, mmu-miR-124-3p, mmu-miR-124-5p, mmu-miR-1247-5p, mmu-miR-1251-5p, mmu-miR-1258-5p, mmu-miR-125a-3p, mmu-miR-125a-5p, mmu-miR-125b-1-3p, mmu-miR-125b-2-3p, mmu-miR-125b-5p, mmu-miR-1264-3p, mmu-miR-1264-5p, mmu-miR-126a-3p, mmu-miR-126a-5p, mmu-miR-127-3p, mmu-miR-127-5p,
mmu-miR-128-3p, mmu-miR-129-1-3p, mmu-miR-129-2-3p, mmu-miR-129-5p, mmu-miR-1298-5p, mmu-miR-1306-5p, mmu-miR-130a-3p, mmu-miR-130b-3p, mmu-miR-132-3p, mmu-miR-133a-3p, mmu-miR-133a-5p, mmu-miR-133b-3p, mmu-miR-134-5p, mmu-miR-135a-2-3p, mmu-miR-135a-5p, mmu-miR-135b-5p, mmu-miR-136-5p, mmu-miR-137-3p, mmu-miR-138-5p, mmu-miR-139-3p, mmu-miR-139-5p, mmu-miR-140-3p, mmu-miR-140-5p, mmu-miR-141-3p, mmu-miR-142a-3p,
mmu-miR-142a-5p, mmu-miR-143-3p, mmu-miR-143-5p, mmu-miR-144-3p, mmu-miR-145a-5p, mmu-miR-145b, mmu-miR-146a-3p, mmu-miR-146a-5p, mmu-miR-146b-5p, mmu-miR-148a-3p, mmu-miR-148b-3p, mmu-miR-149-5p, mmu-miR-150-5p, mmu-miR-151-5p, mmu-miR-152-3p, mmu-miR-153-3p, mmu-miR-154-5p, mmu-miR-155-3p, mmu-miR-155-5p, mmu-miR-15a-5p, mmu-miR-15b-5p, mmu-miR-16-5p, mmu-miR-17-3p, mmu-miR-17-5p, mmu-miR-181a-5p,
mmu-miR-181b-1-3p, mmu-miR-181b-5p, mmu-miR-181c-3p, mmu-miR-181c-5p, mmu-miR-181d-5p, mmu-miR-182-3p, mmu-miR-182-5p, mmu-miR-183-5p, mmu-miR-1839-3p, mmu-miR-1839-5p, mmu-miR-184-3p, mmu-miR-1843a-3p, mmu-miR-1843a-5p, mmu-miR-1843b-5p, mmu-miR-185-5p, mmu-miR-186-5p, mmu-miR-187-3p, mmu-miR-188-3p, mmu-miR-188-5p, mmu-miR-1892, mmu-miR-1894-3p, mmu-miR-1894-5p, mmu-miR-1895, mmu-miR-1896, mmu-miR-1897-3p,
mmu-miR-1897-5p, mmu-miR-1898, mmu-miR-18a-5p, mmu-miR-18b-5p, mmu-miR-1902, mmu-miR-1903, mmu-miR-1904, mmu-miR-1905, mmu-miR-1906, mmu-miR-1907, mmu-miR-190a-5p, mmu-miR-191-5p, mmu-miR-1912-3p, mmu-miR-192-5p, mmu-miR-1927, mmu-miR-1928, mmu-miR-1929-5p, mmu-miR-1930-5p, mmu-miR-1931, mmu-miR-1933-3p, mmu-miR-1933-5p, mmu-miR-1934-5p, mmu-miR-1936, mmu-miR-1938, mmu-miR-193a-3p,
mmu-miR-193b-3p, mmu-miR-194-5p, mmu-miR-1941-3p, mmu-miR-1941-5p, mmu-miR-1942, mmu-miR-1943-5p, mmu-miR-1946a, mmu-miR-1946b, mmu-miR-1947-5p, mmu-miR-1948-3p, mmu-miR-1949, mmu-miR-1950, mmu-miR-1952, mmu-miR-1953, mmu-miR-1954, mmu-miR-1955-3p, mmu-miR-1955-5p, mmu-miR-1956, mmu-miR-1958, mmu-miR-195a-5p, mmu-miR-1960, mmu-miR-1961, mmu-miR-1962, mmu-miR-1964-5p, mmu-miR-1966-5p,
mmu-miR-1967, mmu-miR-1968-5p, mmu-miR-1969, mmu-miR-196a-5p, mmu-miR-196b-5p, mmu-miR-1970, mmu-miR-1971, mmu-miR-1981-5p, mmu-miR-1983, mmu-miR-199a-3p, mmu-miR-199a-5p, mmu-miR-199b-3p, mmu-miR-19a-3p, mmu-miR-19b-3p, mmu-miR-1a-3p, mmu-miR-1b-3p, mmu-miR-1b-5p, mmu-miR-200a-3p, mmu-miR-200b-3p, mmu-miR-200c-3p, mmu-miR-201-5p, mmu-miR-202-3p, mmu-miR-202-5p, mmu-miR-203-3p, mmu-miR-203-5p,
mmu-miR-204-5p, mmu-miR-205-5p, mmu-miR-206-3p, mmu-miR-207, mmu-miR-208a-3p, mmu-miR-208a-5p, mmu-miR-208b-3p, mmu-miR-20a-5p, mmu-miR-20b-5p, mmu-miR-210-3p, mmu-miR-210-5p, mmu-miR-211-5p, mmu-miR-212-3p, mmu-miR-212-5p, mmu-miR-2136, mmu-miR-214-3p, mmu-miR-215-5p, mmu-miR-216a-5p, mmu-miR-216b-5p, mmu-miR-216c-5p, mmu-miR-217-5p, mmu-miR-218-5p, mmu-miR-2183, mmu-miR-219a-5p, mmu-miR-21a-3p,
mmu-miR-21a-5p, mmu-miR-22-3p, mmu-miR-22-5p, mmu-miR-221-3p, mmu-miR-222-3p, mmu-miR-223-3p, mmu-miR-224-5p, mmu-miR-23a-3p, mmu-miR-23a-5p, mmu-miR-23b-3p, mmu-miR-23b-5p, mmu-miR-24-2-5p, mmu-miR-24-3p, mmu-miR-25-3p, mmu-miR-26a-1-3p, mmu-miR-26a-5p, mmu-miR-26b-5p, mmu-miR-27a-3p, mmu-miR-27a-5p, mmu-miR-27b-3p, mmu-miR-2861, mmu-miR-28a-5p, mmu-miR-28b, mmu-miR-28c, mmu-miR-290a-3p,
mmu-miR-290a-5p, mmu-miR-291a-3p, mmu-miR-291a-5p, mmu-miR-291b-3p, mmu-miR-291b-5p, mmu-miR-292a-3p, mmu-miR-292a-5p, mmu-miR-294-3p, mmu-miR-294-5p, mmu-miR-295-3p, mmu-miR-295-5p, mmu-miR-296-3p, mmu-miR-296-5p, mmu-miR-297a-5p, mmu-miR-297b-3p, mmu-miR-297b-5p, mmu-miR-297c-3p, mmu-miR-297c-5p, mmu-miR-298-5p, mmu-miR-299a-3p, mmu-miR-29a-3p, mmu-miR-29a-5p, mmu-miR-29b-1-5p, mmu-miR-29b-2-5p, mmu-miR-29b-3p,
mmu-miR-29c-3p, mmu-miR-301a-3p, mmu-miR-301b-3p, mmu-miR-302a-3p, mmu-miR-302b-3p, mmu-miR-302c-3p, mmu-miR-302d-3p, mmu-miR-3057-3p, mmu-miR-3057-5p, mmu-miR-3058-5p, mmu-miR-3059-5p, mmu-miR-3060-3p, mmu-miR-3061-3p, mmu-miR-3062-5p, mmu-miR-3063-3p, mmu-miR-3064-3p, mmu-miR-3064-5p, mmu-miR-3065-5p, mmu-miR-3066-5p, mmu-miR-3067-5p, mmu-miR-3068-5p, mmu-miR-3069-3p, mmu-miR-3069-5p, mmu-miR-3070-2-3p, mmu-miR-3070-3p,
mmu-miR-3071-5p, mmu-miR-3072-3p, mmu-miR-3073a-3p, mmu-miR-3073a-5p, mmu-miR-3074-1-3p, mmu-miR-3074-2-3p, mmu-miR-3074-5p, mmu-miR-3075-5p, mmu-miR-3076-3p, mmu-miR-3076-5p, mmu-miR-3077-3p, mmu-miR-3078-5p, mmu-miR-3079-3p, mmu-miR-3079-5p, mmu-miR-3081-3p, mmu-miR-3082-3p, mmu-miR-3082-5p, mmu-miR-3083-5p, mmu-miR-3084-3p, mmu-miR-3085-3p, mmu-miR-3085-5p, mmu-miR-3086-3p, mmu-miR-3087-3p, mmu-miR-3088-3p, mmu-miR-3089-3p,
mmu-miR-3089-5p, mmu-miR-3090-3p, mmu-miR-3090-5p, mmu-miR-3091-3p, mmu-miR-3092-3p, mmu-miR-3093-3p, mmu-miR-3093-5p, mmu-miR-3094-5p, mmu-miR-3095-3p, mmu-miR-3095-5p, mmu-miR-3097-3p, mmu-miR-3097-5p, mmu-miR-3098-3p, mmu-miR-3098-5p, mmu-miR-3099-3p, mmu-miR-30a-5p, mmu-miR-30b-3p, mmu-miR-30b-5p, mmu-miR-30c-5p, mmu-miR-30d-5p, mmu-miR-30e-5p, mmu-miR-31-5p, mmu-miR-3100-3p, mmu-miR-3100-5p, mmu-miR-3101-5p,
mmu-miR-3102-3p, mmu-miR-3102-5p, mmu-miR-3103-3p, mmu-miR-3104-3p, mmu-miR-3105-3p, mmu-miR-3105-5p, mmu-miR-3106-5p, mmu-miR-3108-5p, mmu-miR-3110-3p, mmu-miR-3110-5p, mmu-miR-3112-5p, mmu-miR-3113-5p, mmu-miR-32-5p, mmu-miR-320-3p, mmu-miR-322-5p, mmu-miR-323-3p, mmu-miR-323-5p, mmu-miR-324-3p, mmu-miR-324-5p, mmu-miR-325-3p, mmu-miR-326-3p, mmu-miR-327, mmu-miR-328-3p, mmu-miR-329-3p, mmu-miR-329-5p,
mmu-miR-33-3p, mmu-miR-33-5p, mmu-miR-330-5p, mmu-miR-331-3p, mmu-miR-331-5p, mmu-miR-335-3p, mmu-miR-335-5p, mmu-miR-337-3p, mmu-miR-337-5p, mmu-miR-338-3p, mmu-miR-338-5p, mmu-miR-339-3p, mmu-miR-339-5p, mmu-miR-340-3p, mmu-miR-340-5p, mmu-miR-342-3p, mmu-miR-342-5p, mmu-miR-343, mmu-miR-344-3p, mmu-miR-344b-3p, mmu-miR-344c-3p, mmu-miR-344d-3p, mmu-miR-344e-3p, mmu-miR-344f-3p, mmu-miR-344f-5p,
mmu-miR-344g-3p, mmu-miR-345-3p, mmu-miR-345-5p, mmu-miR-346-3p, mmu-miR-346-5p, mmu-miR-3470a, mmu-miR-3470b, mmu-miR-3471, mmu-miR-3472, mmu-miR-3473a, mmu-miR-3473b, mmu-miR-3473c, mmu-miR-3473d, mmu-miR-3474, mmu-miR-3475-3p, mmu-miR-34a-3p, mmu-miR-34a-5p, mmu-miR-34b-3p, mmu-miR-34b-5p, mmu-miR-34c-5p, mmu-miR-350-3p, mmu-miR-351-5p, mmu-miR-3552, mmu-miR-3572-3p, mmu-miR-361-5p,
mmu-miR-3618-3p, mmu-miR-362-3p, mmu-miR-362-5p, mmu-miR-363-3p, mmu-miR-363-5p, mmu-miR-365-3p, mmu-miR-367-3p, mmu-miR-369-3p, mmu-miR-369-5p, mmu-miR-370-3p, mmu-miR-374b-5p, mmu-miR-374c-5p, mmu-miR-375-3p, mmu-miR-376b-3p, mmu-miR-376c-3p, mmu-miR-377-3p, mmu-miR-378a-3p, mmu-miR-378b, mmu-miR-379-5p, mmu-miR-380-3p, mmu-miR-380-5p, mmu-miR-381-3p, mmu-miR-382-3p, mmu-miR-382-5p, mmu-miR-383-5p,
mmu-miR-384-3p, mmu-miR-384-5p, mmu-miR-3961, mmu-miR-3962, mmu-miR-3963, mmu-miR-3964, mmu-miR-3965, mmu-miR-3966, mmu-miR-3967, mmu-miR-3968, mmu-miR-3969, mmu-miR-3970, mmu-miR-3971, mmu-miR-409-3p, mmu-miR-409-5p, mmu-miR-410-3p, mmu-miR-410-5p, mmu-miR-411-3p, mmu-miR-412-3p, mmu-miR-412-5p, mmu-miR-421-3p, mmu-miR-421-5p, mmu-miR-425-5p, mmu-miR-429-3p, mmu-miR-431-5p,
mmu-miR-432, mmu-miR-433-3p, mmu-miR-434-3p, mmu-miR-448-3p, mmu-miR-448-5p, mmu-miR-449a-5p, mmu-miR-449b, mmu-miR-449c-5p, mmu-miR-450a-5p, mmu-miR-450b-3p, mmu-miR-450b-5p, mmu-miR-451a, mmu-miR-452-3p, mmu-miR-452-5p, mmu-miR-453, mmu-miR-455-3p, mmu-miR-455-5p, mmu-miR-463-3p, mmu-miR-463-5p, mmu-miR-465a-3p, mmu-miR-465a-5p, mmu-miR-465b-3p, mmu-miR-465b-5p, mmu-miR-465c-3p, mmu-miR-465c-5p,
mmu-miR-466a-3p, mmu-miR-466a-5p, mmu-miR-466b-3p, mmu-miR-466b-5p, mmu-miR-466c-3p, mmu-miR-466c-5p, mmu-miR-466d-3p, mmu-miR-466d-5p, mmu-miR-466e-3p, mmu-miR-466e-5p, mmu-miR-466f, mmu-miR-466f-3p, mmu-miR-466f-5p, mmu-miR-466g, mmu-miR-466h-3p, mmu-miR-466h-5p, mmu-miR-466i-3p, mmu-miR-466i-5p, mmu-miR-466j, mmu-miR-466k, mmu-miR-466l-3p, mmu-miR-466l-5p, mmu-miR-466m-3p, mmu-miR-466m-5p, mmu-miR-466n-3p,
mmu-miR-466n-5p, mmu-miR-466o-3p, mmu-miR-466o-5p, mmu-miR-466p-3p, mmu-miR-466p-5p, mmu-miR-466q, mmu-miR-467a-5p, mmu-miR-467b-3p, mmu-miR-467c-3p, mmu-miR-467d-3p, mmu-miR-467e-3p, mmu-miR-467e-5p, mmu-miR-467f, mmu-miR-467g, mmu-miR-467h, mmu-miR-468-3p, mmu-miR-470-5p, mmu-miR-471-3p, mmu-miR-471-5p, mmu-miR-483-5p, mmu-miR-484, mmu-miR-485-5p, mmu-miR-486a-5p, mmu-miR-486b-5p, mmu-miR-487b-3p,
mmu-miR-488-3p, mmu-miR-489-3p, mmu-miR-490-3p, mmu-miR-490-5p, mmu-miR-491-5p, mmu-miR-493-3p, mmu-miR-494-3p, mmu-miR-495-3p, mmu-miR-496a-3p, mmu-miR-497a-5p, mmu-miR-497b, mmu-miR-499-5p, mmu-miR-500-3p, mmu-miR-501-3p, mmu-miR-501-5p, mmu-miR-503-5p, mmu-miR-504-5p, mmu-miR-5046, mmu-miR-505-3p, mmu-miR-505-5p, mmu-miR-509-3p, mmu-miR-509-5p, mmu-miR-5098, mmu-miR-5099, mmu-miR-5100,
mmu-miR-5101, mmu-miR-5103, mmu-miR-5104, mmu-miR-5106, mmu-miR-5107-5p, mmu-miR-5108, mmu-miR-511-3p, mmu-miR-511-5p, mmu-miR-5110, mmu-miR-5112, mmu-miR-5113, mmu-miR-5114, mmu-miR-5116, mmu-miR-5118, mmu-miR-5119, mmu-miR-5120, mmu-miR-5121, mmu-miR-5123, mmu-miR-5124a, mmu-miR-5125, mmu-miR-5126, mmu-miR-5127, mmu-miR-5128, mmu-miR-5129-5p, mmu-miR-5130,
mmu-miR-5133, mmu-miR-5134-5p, mmu-miR-5135, mmu-miR-532-3p, mmu-miR-532-5p, mmu-miR-539-3p, mmu-miR-539-5p, mmu-miR-540-3p, mmu-miR-541-5p, mmu-miR-542-3p, mmu-miR-542-5p, mmu-miR-543-3p, mmu-miR-544-3p, mmu-miR-544-5p, mmu-miR-546, mmu-miR-547-3p, mmu-miR-5626-3p, mmu-miR-568, mmu-miR-574-5p, mmu-miR-582-3p, mmu-miR-582-5p, mmu-miR-590-3p, mmu-miR-590-5p, mmu-miR-592-5p, mmu-miR-598-3p,
mmu-miR-599, mmu-miR-615-3p, mmu-miR-615-5p, mmu-miR-6393, mmu-miR-653-5p, mmu-miR-654-3p, mmu-miR-654-5p, mmu-miR-664-3p, mmu-miR-665-3p, mmu-miR-666-3p, mmu-miR-667-3p, mmu-miR-668-3p, mmu-miR-669a-3-3p, mmu-miR-669a-3p, mmu-miR-669b-5p, mmu-miR-669c-3p, mmu-miR-669c-5p, mmu-miR-669d-5p, mmu-miR-669e-3p, mmu-miR-669e-5p, mmu-miR-669f-3p, mmu-miR-669g, mmu-miR-669h-3p, mmu-miR-669h-5p, mmu-miR-669i,
mmu-miR-669j, mmu-miR-669k-3p, mmu-miR-669m-3p, mmu-miR-669m-5p, mmu-miR-669n, mmu-miR-669o-3p, mmu-miR-669o-5p, mmu-miR-670-5p, mmu-miR-671-3p, mmu-miR-671-5p, mmu-miR-6715-3p, mmu-miR-672-3p, mmu-miR-672-5p, mmu-miR-673-3p, mmu-miR-673-5p, mmu-miR-674-5p, mmu-miR-675-3p, mmu-miR-675-5p, mmu-miR-676-3p, mmu-miR-677-5p, mmu-miR-679-3p, mmu-miR-679-5p, mmu-miR-680, mmu-miR-681, mmu-miR-682,
mmu-miR-683, mmu-miR-684, mmu-miR-686, mmu-miR-687, mmu-miR-688, mmu-miR-690, mmu-miR-6901-3p, mmu-miR-6902-3p, mmu-miR-6908-3p, mmu-miR-691, mmu-miR-692, mmu-miR-6927-3p, mmu-miR-693-3p, mmu-miR-693-5p, mmu-miR-694, mmu-miR-6940-3p, mmu-miR-6945-3p, mmu-miR-6951-5p, mmu-miR-6955-3p, mmu-miR-696, mmu-miR-6964-3p, mmu-miR-697, mmu-miR-698-3p, mmu-miR-6984-3p, mmu-miR-6997-3p,
mmu-miR-6998-3p, mmu-miR-6999-5p, mmu-miR-7001-3p, mmu-miR-7008-3p, mmu-miR-7013-3p, mmu-miR-7018-3p, mmu-miR-7018-5p, mmu-miR-702-3p, mmu-miR-7023-3p, mmu-miR-7025-5p, mmu-miR-7026-3p, mmu-miR-7026-5p, mmu-miR-703, mmu-miR-7033-5p, mmu-miR-7035-3p, mmu-miR-704, mmu-miR-7042-3p, mmu-miR-705, mmu-miR-7054-5p, mmu-miR-706, mmu-miR-7068-3p, mmu-miR-707, mmu-miR-7078-3p, mmu-miR-708-5p, mmu-miR-709,
mmu-miR-710, mmu-miR-711, mmu-miR-7115-3p, mmu-miR-712-5p, mmu-miR-713, mmu-miR-714, mmu-miR-717, mmu-miR-721, mmu-miR-7212-3p, mmu-miR-7214-5p, mmu-miR-7217-5p, mmu-miR-7220-5p, mmu-miR-7222-3p, mmu-miR-7233-3p, mmu-miR-7234-5p, mmu-miR-741-3p, mmu-miR-742-3p, mmu-miR-743a-3p, mmu-miR-743b-3p, mmu-miR-743b-5p, mmu-miR-7578, mmu-miR-758-3p, mmu-miR-759, mmu-miR-760-3p, mmu-miR-760-5p,
mmu-miR-761, mmu-miR-762, mmu-miR-764-3p, mmu-miR-764-5p, mmu-miR-7648-5p, mmu-miR-7650-3p, mmu-miR-767, mmu-miR-7685-5p, mmu-miR-770-5p, mmu-miR-7a-1-3p, mmu-miR-7a-2-3p, mmu-miR-7a-5p, mmu-miR-7b-5p, mmu-miR-802-5p, mmu-miR-804, mmu-miR-8111, mmu-miR-871-5p, mmu-miR-872-5p, mmu-miR-873a-5p, mmu-miR-874-3p, mmu-miR-875-3p, mmu-miR-875-5p, mmu-miR-876-3p, mmu-miR-876-5p, mmu-miR-877-3p,
mmu-miR-877-5p, mmu-miR-878-3p, mmu-miR-878-5p, mmu-miR-879-3p, mmu-miR-879-5p, mmu-miR-880-3p, mmu-miR-881-3p, mmu-miR-882, mmu-miR-883a-3p, mmu-miR-883a-5p, mmu-miR-883b-3p, mmu-miR-883b-5p, mmu-miR-9-5p, mmu-miR-92a-3p, mmu-miR-92b-3p, mmu-miR-93-5p, mmu-miR-96-3p, mmu-miR-96-5p, mmu-miR-98-5p, mmu-miR-99b-5p
